# alpha-2-plasmin inhibitor deficiency

Organism: Mus musculus
Source: Rat Genome Database disease ontology annotations
Evidence codes: IAGP association of genotype and phenotype; ISO sequence orthology

A hemorrhagic disease that has material basis in mutation in the PLI gene. It is characterized by a hemorrhagic tendency presenting from childhood with prolonged bleeding and ecchymoses following minor trauma and spontaneous bleeding episodes.

Genes annotated directly (1):
- Serpinf2 (serine (or cysteine) peptidase inhibitor, clade F, member 2): IAGP from MouseDO; ISO from CTD; ISO from OMIM; 1 more

Identifier: DOID:0060601
Synonyms: antiplasmin deficiency; anti-plasmin deficiency, congenital; antiplasmin deficiency, congenital; plasmin inhibitor deficiency; SERPINF2-related condition
Parent terms: is a autosomal recessive disease; is a hemorrhagic disease
